Pathway: Ebastine H1-Antihistamine Action
Species: Homo sapiens
Database: PathWhiz, Enrichment Map gene sets
Identifier: PW061153

Genes (8):
GNG2 HRH1 GNAQ NFKB1 PLCB1 GNB1 PRKCB ITPR1
